Pectobacterium carotovorum subsp. carotovorum: curated Gene Ontology annotations
Source: UniProt-GOA
Evidence codes: ISS sequence or structural similarity

cell outer membrane (cellular component, GO:0009279)
- outD (Secretin OutD): located in, ISS

plasma membrane (cellular component, GO:0005886)
- outI (Type II secretion system protein I): located in, ISS
- outE (Type II secretion system protein E): located in, ISS
- outG (Type II secretion system core protein G): located in, ISS
- outJ (Type II secretion system protein J): located in, ISS
- outM (Type II secretion system protein M): located in, ISS
- outH (Type II secretion system protein H): located in, ISS
- outO (Prepilin leader peptidase/N-methyltransferase): located in, ISS
- outL (Type II secretion system protein L): located in, ISS
- outK (Type II secretion system protein K): located in, ISS

aspartic-type endopeptidase activity (molecular function, GO:0004190)
- outO: enables, ISS

methylenetetrahydrofolate reductase (NADH) activity (molecular function, GO:0106312)
- metF (5,10-methylenetetrahydrofolate reductase): enables, ISS

protein-exporting ATPase activity (molecular function, GO:0008564)
- outE: enables, ISS
